Lung_Ichikawa05_31genes
Homo sapiens, GeneSigDB

Table 2.  STY-  NC- and O-regulated genes.

Tissue: Lung
Study organism: Human
Platform: affy_HG-U95Av2
Source paper: PMID 16207250, Table21

Genes (23):
TNFAIP3, IRF1, ZFP36, PHLDA1, PPID, GDI1, ICAM1, PSMD3, NRDC, CXCL5, FARP2, NFKB2, IL6, TNFRSF6B, SQSTM1, PTGS2, JUNB, RELB, CXCL8, RAB9A, USP10, NFKB1, UBE2M
